Organism: Rattus norvegicus
Source: miEAA, miRBase Seed family mature

microRNAs (1):
- rno-miR-201-5p

microRNA set: ACUCAGU
